genetic disease
Danio rerio, Alliance of Genome Resources disease annotations

A disease that has material basis in genetic variations in the human genome.

Identifier: DOID:630
Synonyms: genetic diseases; Genetic Disorder; genetic disorders; Hereditary Disease; Hereditary Diseases; HEREDITARY DISORDER
Parent terms: is a Congenital, Hereditary, and Neonatal Diseases and Abnormalities
Child terms with annotated genes: monogenic disease (5014); hereditary lymphedema (16); progressive familial intrahepatic cholestasis (14); chromosomal disease (368); adrenocorticotropic hormone deficiency (1); familial hypertrophic cardiomyopathy (74); polygenic disease (100); Cenani-Lenz syndactyly syndrome (1); advanced sleep phase syndrome 3 (1); frontotemporal dementia and/or amyotrophic lateral sclerosis 3 (1); frontotemporal dementia and/or amyotrophic lateral sclerosis 4 (1); atrial heart septal defect 3 (5); atrial heart septal defect 4 (1); cataract 27 (2); brachydactyly type B1 (1); brachydactyly type E1 (1); brachydactyly type B2 (2); brachydactyly type E2 (2); brachydactyly type A1C (1); brachydactyly type A1D (2); thalassemia (63); primary hypertrophic osteoarthropathy (3); Marfan syndrome (35); Kallmann syndrome (10); inherited metabolic disorder (2648); Nervous System Heredodegenerative Disorders (1058); Hereditary Eye Diseases (506); Familial Hemophagocytic Lymphohistiocytoses (12); Laminopathies (22); Hereditary Neoplastic Syndromes (217); Genetic Skin Diseases (708); Dwarfism (168); Congenital Pain Insensitivity (6)
Further genes annotated only to more specific terms: 6491
Evidence codes: IEA electronic annotation

Associated genes (1):
- cog7 (component of oligomeric golgi complex 7): implicated via orthology, IEA based on COG7 (Hsa)
